# midbody abscission

Organism: Mus musculus
Source: Gene Ontology annotations
Aspect: biological process
Evidence codes: IBA biological aspect of ancestor; IEA electronic annotation; ISO sequence orthology; ISS sequence or structural similarity; NAS non-traceable author statement

The process by which the midbody, the cytoplasmic bridge that connects the two prospective daughter cells, is severed at the end of mitotic cytokinesis, resulting in two separate daughter cells.

Genes annotated directly (9):
- Aurkb (aurora kinase B): involved in, ISS
- Cep55 (centrosomal protein 55): involved in, IBA; ISO
- Chmp3 (charged multivesicular body protein 3): involved in, IEA
- Mitd1 (MIT, microtubule interacting and transport, domain containing 1): involved in, IBA; IEA; ISO
- Pdcd6ip (programmed cell death 6 interacting protein): involved in, ISO
- Spart (spartin): involved in, ISO
- Stx2 (syntaxin 2): involved in, ISO
- Vps4a (vacuolar protein sorting 4A): involved in, NAS PMID:20616062; ISS; IEA; ISO
- Vps4b (vacuolar protein sorting 4B): involved in, NAS PMID:20616062; IEA; ISO

Genes annotated directly: involved in, ISS; IEA; ISO (4):
- Mtmr4 (myotubularin related protein 4)
- Kif20a (kinesin family member 20A)
- Zfyve19 (zinc finger, FYVE domain containing 19)
- Chmp4c (charged multivesicular body protein 4C)

Genes annotated directly: involved in, IEA; ISO (9):
Chmp1b Chmp2b Chmp1a Chmp5 Chmp2a Chmp7 Ist1 Mtmr3 Chmp6

Complexes and other annotated entities (1):
- VPS4A/B complex: involved in, NAS PMID:20616062

Identifier: GO:0061952
Synonyms: cell separation during cytokinesis; cytokinetic abscission
Parent terms: is a membrane organization; is a mitotic cytokinetic process
